Disease: obstructive hydrocephalus
Species: Mus musculus
Database: Alliance of Genome Resources disease annotations
Description: A hydrocephalus characterized by cerebrospinal fluid obstruction in the ventricular system.
Identifier: DOID:14159
Synonyms: non-communicating hydrocephalus; noncommunicating hydrocephalus
Parent terms: is a hydrocephalus
Evidence codes: TAS traceable author statement

Associated genes (1):
- Myo9a (myosin IXa): implicated, TAS (Myo9a<tm1.2Bah>) PMID:19828736
